GO term: nervous system development
Species: Bos taurus
Database: Gene Ontology annotations
Description: The process whose specific outcome is the progression of nervous tissue over time, from its formation to its mature state.
Identifier: GO:0007399
Parent terms: is a system development; is a animal gross anatomical part developmental process
Child terms with annotated genes: ensheathment of neurons (48); synapse assembly (57); central nervous system development (322); peripheral nervous system development (21); notochord formation (1); prechordal plate formation (1); nerve development (28); neural tube development (30); neurogenesis (614); autonomic nervous system development (21); synapse maturation (7); ganglion development (9)
Aspect: biological process
Further genes annotated only to more specific terms: 795
Evidence codes: IBA biological aspect of ancestor; IEA electronic annotation; ISS sequence or structural similarity

Genes annotated directly (12):
- ACTL6B (actin like 6B): involved in, IBA; IEA
- C1H3orf70 (chromosome 1 C3orf70 homolog): involved in, ISS; IBA
- CHRNA3 (cholinergic receptor nicotinic alpha 3 subunit): involved in, IEA; ISS
- FOS (Fos proto-oncogene, AP-1 transcription factor subunit): involved in, ISS
- GLRB (glycine receptor beta): involved in, ISS; IEA
- INTU (inturned planar cell polarity protein): involved in, IEA; ISS; IBA
- PCSK2 (proprotein convertase subtilisin/kexin type 2): involved in, ISS
- PPT1 (palmitoyl-protein thioesterase 1): involved in, IEA; ISS; IBA; ISS PMID:8895569
- RBFOX1 (RNA binding fox-1 homolog 1): involved in, IEA; IBA
- RBFOX2 (RNA binding fox-1 homolog 2): involved in, IEA; IBA
- RBFOX3 (RNA binding fox-1 homolog 3): involved in, IEA; IBA
- TPP1 (tripeptidyl peptidase 1): involved in, IEA; ISS

Genes annotated directly: involved in, IEA (62):
PRPS1, NRG2, MAP1S, ASCL1, DSCAML1, MAP1B, CTF1, IL1RAPL2, NRG1, CLN8, NEUROD2, SDHA, NR2E1, NBL1, CRB1, PLXNA2, MYLIP, ATXN10, ROBO3, ZC4H2, NRN1L, MYT1L, SEMA5A, APLP1, NRG3,
MAP1A, NEUROD6, AGRN, SLIT1, NRN1, NEUROD4, SMARCA4, CELSR1, LRP4, CER1, CD9, CNTN4, VPS13B, NRTN, PAFAH1B1, GFRA3, EPHB2, SRRM4, NUMBL, UGT8, SLIT3, ARTN, ACTL6A, EFNB3, ANKLE2,
NEUROD1, CELSR2, PROP1, ALK, UTP11, ZMYND8, PMP22, LLGL1, VLDLR, TBC1D23, RET, NDP

Genes annotated directly: involved in, IBA (42):
ACVR1C, APC, CABLES1, CDON, CNTNAP1, CNTNAP4, CSPG4, EGFLAM, FN1, GFRA1, GFRA2, GFRA4, IGF2BP1, KCTD8, LAMA4, LDB2, LOC536229, LRP5, MDGA1, MERTK, MST1R, NAV3, NR2F1, NR2F2, NR2F6,
NRXN1, PAX2, PAX3, PAX8, PTPRD, PTPRF, RXRG, SRGAP1, SRGAP2, SRGAP3, TFAP2A, TGFBR1, TNR, TYRO3, USP20, USP33, WDPCP
